WAY-276779
Homo sapiens, Probes & Drugs

Targets (4):
- AMPC: biochemical pActivity 5.6
- PTPN11 (protein tyrosine phosphatase non-receptor type 11): biochemical pActivity 5.55
- RECQL (RecQ like helicase): biochemical pActivity 6.75
- RORC (RAR related orphan receptor C): biochemical pActivity 8.0
